# GO0043950 positive regulation of camp mediated signaling

Organism: Mus musculus
Source: miEAA, miRWalk GO mature

microRNAs (1):
- mmu-miR-503-5p
